Organism: Mus musculus
Source: MSigDB 2026.2.Mm, Mammalian Phenotype Ontology

Members (6):
Sik3, Cog6, Tmem127, Arpc1b, Dph6, Zfp616

Set: MP_ABNORMAL_KLRG1_POSITIVE_T_HELPER_CELL_NUMBER
anomaly in the number of CD4-positive alpha-beta T-helper cells expressing KLRG1, a marker associated with activation
Exact source: MP:0013773
